# abnormality of upper lip vermillion

Organism: Homo sapiens
Source: Harmonizome dataset HPO Gene-Disease Associations
Set type: phenotype
Association: gene-phenotype associations by mapping disease genes to disease phenotypes
Measurement: association by data aggregation

An abnormality of the vermilion border, the sharp demarcation between the lip (red colored) and the adjacent normal skin. (Human Phenotype Ontology, HP_0011339)

Genes (74):
ABCC9, ACTB, ADNP, ADSL, AGL, AP3B1, ARID1B, ARX, ATIC, ATRX, B3GLCT, CHST14, CLP1, COL11A1, CTNNB1, DIS3L2, DPM2, EDA, EDAR, EHMT1, FAM111A, FAM20C, FBN1, FLII, FOXG1,
GBA1, GNE, IGF1R, IL1RAPL1, KCNJ2, KDM5C, KIF11, KMT2A, LMBRD1, MAN1B1, MBD5, MECP2, MED12, MID1, MPC1, NAA10, NALCN, NDN, NEXMIF, NIPBL, NOG, OFD1, OPHN1, PAK3, PAX3,
PGAP3, PIGO, PIGV, PITX2, PMM2, PQBP1, PUF60, RAD21, RAI1, RNF135, ROR2, SC5D, SEC23A, SETD5, SHH, SMAD4, SNRPN, STRADA, TRPS1, WDR19, WNT5A, ZBTB18, ZC4H2, ZSWIM6

Link: http://compbio.charite.de/hpoweb/showterm?id=HP:0011339
